protein N-acetylglucosaminyltransferase activity
Danio rerio, Gene Ontology annotations

Catalysis of the reaction: UDP-N-acetyl-D-glucosamine + protein = UDP + 4-N-(N-acetyl-D-glucosaminyl)-protein.

Identifier: GO:0016262
Synonyms: protein N-GlcNAc transferase activity; UDP-N-acetyl-D-glucosamine:protein beta-N-acetyl-D-glucosaminyl-transferase activity; UDP-N-acetylglucosamine-peptide N-acetylglucosaminyltransferase activity; uridine diphospho-N-acetylglucosamine:polypeptide beta-N-acetylglucosaminyltransferase activity; uridine diphosphoacetylglucosamine-protein acetylglucosaminyltransferase activity
Parent terms: is a acetylglucosaminyltransferase activity; is a catalytic activity, acting on a protein
Aspect: molecular function
Evidence codes: IMP mutant phenotype

Genes annotated directly (1):
- ogt.2 (O-linked N-acetylglucosamine (GlcNAc) transferase, tandem duplicate 2): enables, IMP PMID:19383152
